Gene list: ppfia1
Organism: Homo sapiens
Source: Harmonizome dataset GeneRIF Biological Term Annotations
Set type: biological term
Association: gene-biological term associations from literature-supported statements describing functions of genes
Measurement: association by literature curation
protein tyrosine phosphatase, receptor type, f polypeptide (PTPRF), interacting protein (liprin), alpha 1. The protein encoded by this gene is a member of the LAR protein-tyrosine phosphatase-interacting protein (liprin) family. Liprins interact with members of LAR family of transmembrane protein tyrosine phosphatases, which are known to be important for axon guidance and mammary gland development. This protein binds to the intracellular membrane-distal phosphatase domain of tyrosine phosphatase LAR, and appears to localize LAR to cell focal adhesions. This interaction may regulate the disassembly of focal adhesion and thus help orchestrate cell-matrix interactions. Alternatively spliced transcript variants encoding distinct isoforms have been described. [provided by RefSeq, Jul 2008] (NCBI Entrez Gene Database, 8500)

Genes (3):
- FADD (Fas associated via death domain)
- CCND1 (cyclin D1)
- PPFIA1 (PPFI scaffold protein A1)
